# CHEMBL367315

Organism: Homo sapiens
Source: DSigDB
Evidence: Therapeutic Target Database

Inhibitor (6):
- ACE (angiotensin I converting enzyme)
- ECE1 (endothelin converting enzyme 1)
- PIK3CB (phosphatidylinositol-4,5-bisphosphate 3-kinase catalytic subunit beta)
- PIK3CD (phosphatidylinositol-4,5-bisphosphate 3-kinase catalytic subunit delta)
- PIK3CG (phosphatidylinositol-4,5-bisphosphate 3-kinase catalytic subunit gamma)
- PRKDC (protein kinase, DNA-activated, catalytic subunit)
